Partial Atrioventricular Septal Defect, with Heterotaxy Syndrome
Homo sapiens, Rat Genome Database disease ontology annotations

Identifier: DOID:9001355
Parent terms: is a visceral heterotaxy; is a atrioventricular septal defect; is a syndrome
Evidence codes: EXP inferred from experiment; IAGP association of genotype and phenotype

Genes annotated directly (1):
- CRELD1 (CRELD disulfide isomerase 1): EXP from CTD; IAGP from ClinVar PMID:28492532
